Dopa-responsive dystonia due to sepiapterin reductase deficiency ORPHA:70594
Homo sapiens, Enrichr library Orphanet Augmented 2021

Set type: genes associated with a disease
Resource: http://www.orphadata.org/

Genes (101):
AHCY, ALDH1B1, AP1S1, AVPI1, B4GALT2, B9D1, BCAR1, C1orf53, CASKIN2, CCND1, CD151, CD276, CDC42EP1, CDR2L, CEP170B, CNOT12, COPRS, CYC1, DHCR24, DYNC2I2, ECHS1, EPHA2, FKBP9, GIPC1, GNA11,
GNG12, HDLBP, HIBADH, HYAL2, ICMT, IL17RC, ISOC2, KAZALD1, KDELR2, KRT18, LMNA, LRP11, LRP5, LRRC59, MACROD1, MDH2, MLEC, MMP15, MRPL12, MRPL24, MTCH2, MYO1C, NECTIN2, NHERF2, NHSL3,
NIBAN2, NME2, NOL3, NQO1, NR2F6, P4HB, PACSIN3, PC, PCBD1, PHB1, PHLDA2, PIR, PLOD1, POLDIP2, PPIC, PRDX1, PRDX4, PSMB5, PVR, PXMP2, PYCR1, RHBDF1, RHOC, RTKN, S100A13,
S100A16, SDC1, SDC4, SDSL, SERINC2, SHB, SIX5, SLC25A10, SLC39A1, SLC39A14, SLC4A2, SNX33, SPR, STEAP1, STEAP3, TEAD3, TEAD4, THAP10, TLCD1, TMEM51, TMEM54, TNFRSF12A, TRIP10, VDAC1, YIF1A,
ZNF205
